Organism: Caenorhabditis elegans
Source: Gene Ontology annotations
Aspect: cellular component
Evidence codes: IEA electronic annotation

Genes annotated directly (1):
- gtf-2F2 (General transcription factor IIF subunit 2): part of, IEA

Further genes annotated to more specific terms (53):
taf-1, rpb-4, tbp-1, rpb-11, rpb-7, pqn-51, B0336.13, taf-8, taf-3, taf-4, mnat-1, pafo-1, taf-7.2, taf-11.2, xpb-1, rtfo-1, F10E9.4, rpb-8, gtf-2E2, gtf-2A2, gtf-2H1, taf-11.1, rpb-2, ama-1, gtf-2H4,
rpb-10, taf-9, ctr-9, cyh-1, taf-12, cdk-7, rpb-5, taf-10, taf-13, gtf-2H3, taf-5, taf-2, rpb-3, taf-11.3, gtf-2E1, F02E9.10, Y54E2A.8, gtf-2H5, taf-6.2, leo-1, cdc-73, rpb-12, gtf-2F1, taf-7.1, gtf-2H2C,
rpb-9, rpb-6, taf-6.1

GO term: RNA polymerase II, holoenzyme
A nuclear DNA-directed RNA polymerase complex containing an RNA polymerase II core enzyme as well as additional proteins and transcription factor complexes, that are capable of promoter recognition and transcription initiation from an RNA polymerase II promoter in vivo. These additional components may include general transcription factor complexes TFIIA, TFIID, TFIIE, TFIIF, or TFIIH, as well as Mediator, SWI/SNF, GCN5, or SRBs and confer the ability to recognize promoters.
Identifier: GO:0016591
Synonyms: DNA-directed RNA polymerase II, holoenzyme
Parent terms: is a nuclear DNA-directed RNA polymerase complex
Child terms with annotated genes: RNA polymerase II, core complex (13); transcription factor TFIID complex (20); transcription factor TFIIA complex (3); transcription factor TFIIE complex (2); transcription factor TFIIF complex (2); transcription factor TFIIH holo complex (9); Cdc73/Paf1 complex (6)
